Organism: Bos taurus
Source: Gene Ontology annotations
Aspect: molecular function
Evidence codes: IBA biological aspect of ancestor

Genes annotated directly (1):
- FAAH (fatty acid amide hydrolase): enables, IBA

Further genes annotated to more specific terms (2):
ASRGL1, ASPG

GO term: amidase activity
Catalysis of the reaction: a monocarboxylic acid amide + H2O = a monocarboxylate + NH4+.
Identifier: GO:0004040
Synonyms: acetamidase activity
Parent terms: is a hydrolase activity, acting on carbon-nitrogen (but not peptide) bonds, in linear amides
Child terms with annotated genes: asparaginase activity (2)
